Organism: Macaca mulatta
Source: Gene Ontology annotations
Aspect: biological process
Evidence codes: IBA biological aspect of ancestor; IEA electronic annotation

Genes annotated directly (1):
- NUMA1 (nuclear mitotic apparatus protein 1): involved in, IBA; IEA

GO term: positive regulation of protein localization to spindle pole body
Any process that activates or increases the frequency, rate or extent of protein localization to spindle pole body.
Identifier: GO:1902365
Synonyms: positive regulation of protein localisation to spindle pole body; up regulation of protein localisation to spindle pole body; up regulation of protein localization to spindle pole body; up-regulation of protein localisation to spindle pole body; up-regulation of protein localization to spindle pole body; upregulation of protein localisation to spindle pole body
Parent terms: is a regulation of protein localization to spindle pole body; is a positive regulation of protein localization
Regulates: positively regulates protein localization to spindle pole body
